PPP1R16B (Homo sapiens): relations recorded in curated interaction databases

PPP1R16B interacts with ATG16L1 (BioGRID) [PMID 37689310]; ATPAF2 (IntAct/BioGRID) [PMID 32296183]; CDCA7L (IntAct/BioGRID) [PMID 25416956]; CEP55 (IntAct/BioGRID) [PMID 25416956, 27107012]; CEP70 (IntAct/BioGRID) [PMID 25416956]; CRX (IntAct/BioGRID) [PMID 25416956, 31515488]; CXADR (BioGRID) [PMID 34079125]; DSCAM (IntAct) [PMID 35914814]; DVL2 (IntAct/BioGRID) [PMID 27107012]; DVL3 (IntAct/BioGRID) [PMID 32296183]; FAM83A (IntAct/BioGRID) [PMID 32296183]; FARS2 (IntAct/BioGRID) [PMID 32296183]; FLYWCH1 (IntAct/BioGRID) [PMID 32296183]; GATA1 (IntAct/BioGRID) [PMID 27107012]; GFAP (IntAct/BioGRID) [PMID 32296183]; GOLGA2 (IntAct/BioGRID) [PMID 25416956, 27107012, 31515488]; GRK2 (IntAct/BioGRID) [PMID 28514442, 33961781]; HABP4 (BioGRID) [PMID 33961781]; HAGH (IntAct/BioGRID) [PMID 28330616]; HAPLN2 (IntAct/BioGRID) [PMID 32296183]; HRNR (IntAct/BioGRID) [PMID 28330616]; HTRA2 (IntAct) [PMID 32814053]; HTT (IntAct) [PMID 32814053]; HUNK (IntAct) [PMID 35914814]; IKZF3 (IntAct/BioGRID) [PMID 25416956, 27107012, 31515488].
PPP1R16B interacts with KCTD9 (IntAct/BioGRID) [PMID 25416956]; KLHL13 (IntAct/BioGRID) [PMID 28514442]; MAGOH (IntAct/BioGRID) [PMID 32296183]; MCRIP1 (IntAct/BioGRID) [PMID 28330616]; MISP (IntAct/BioGRID) [PMID 32296183]; NEFL (BioGRID) [PMID 25416956]; NTMT1 (BioGRID) [PMID 33961781]; PATZ1 (IntAct/BioGRID) [PMID 32296183]; PHC2 (IntAct/BioGRID) [PMID 25416956, 31515488]; PLEKHN1 (IntAct/BioGRID) [PMID 32296183]; POLDIP3 (BioGRID) [PMID 33961781]; PPP1CA (IntAct/BioGRID) [PMID 28514442, 32296183, 33961781]; PPP1CB (IntAct/BioGRID) [PMID 27107012, 28330616, 28514442, 33961781]; PPP1CC (IntAct/BioGRID) [PMID 28514442, 33961781]; PPP1R7 (IntAct/BioGRID) [PMID 28514442, 33961781]; PRPH (IntAct) [PMID 32814053]; PXDNL (IntAct/BioGRID) [PMID 28514442]; RBPMS (IntAct/BioGRID) [PMID 27107012]; RFC5 (IntAct/BioGRID) [PMID 32296183]; RPS11 (IntAct/BioGRID) [PMID 28330616]; SCNM1 (IntAct/BioGRID) [PMID 32296183]; SF3B4 (IntAct/BioGRID) [PMID 25416956, 31515488]; SHC3 (IntAct/BioGRID) [PMID 32296183]; SNRNP200 (IntAct/BioGRID) [PMID 30021884]; SUDS3 (IntAct/BioGRID) [PMID 28330616].
PPP1R16B interacts with TACO1 (IntAct/BioGRID) [PMID 32296183]; TADA2A (IntAct/BioGRID) [PMID 25416956]; TASOR2 (IntAct/BioGRID) [PMID 25416956]; TFIP11 (IntAct/BioGRID) [PMID 27107012]; TGFBR1 (BioGRID) [PMID 15761153]; TGFBR2 (BioGRID) [PMID 15761153]; TLE5 (IntAct/BioGRID) [PMID 27107012]; TRDMT1 (IntAct/BioGRID) [PMID 28330616]; TRIM25 (BioGRID) [PMID 29117863]; TXN2 (IntAct/BioGRID) [PMID 32296183]; USP11 (IntAct/BioGRID) [PMID 28330616]; UTP14A (BioGRID) [PMID 33961781]; ZNF24 (IntAct/BioGRID) [PMID 28514442, 33961781]; ZNF410 (IntAct/BioGRID) [PMID 27107012]; ZNF564 (IntAct/BioGRID) [PMID 28514442, 32296183, 33961781]; ZNF627 (IntAct/BioGRID) [PMID 28514442, 33961781].